# HS172T

Organism: Homo sapiens
Source: Harmonizome dataset CCLE Cell Line Gene Mutation Profiles
Set type: cell line
Association: gene-cell line associations by mutation of gene in cell line
Measurement: gene mutation by hybrid capture sequencing

Genes (50):
PCDH15, FLI1, CDK11B, ASPH, PHKG1, GRIA3, CDK18, CIC, NR1H2, AKAP9, MAML3, CEP43, FGF19, RECQL4, TRPS1, CAMK2A, AKAP6, MAP3K1, ADGRG4, TCF21, NPR1, FMN2, TTBK2, ILK, MAP3K14,
ROCK1, NPR2, NCAM1, STK31, PRKDC, CLTCL1, GUCY2C, ADAM17, AKAP12, CACNA1F, EP300, ALPK1, ADAM28, NEK3, ITGA5, CREB3L2, CRTC1, DLC1, MALT1, ALPK2, VEGFC, ITPR2, NFIA, MYH11, KMT2C
